microRNA set: RNF14
Species: Homo sapiens
Database: miEAA, NPInter mature

microRNAs (26):
- hsa-miR-1260b
- hsa-miR-199b-3p
- hsa-miR-320c
- hsa-miR-186-3p
- hsa-miR-513c-5p
- hsa-miR-587
- hsa-miR-7-2-3p
- hsa-miR-199a-3p
- hsa-miR-1260a
- hsa-miR-526b-3p
- hsa-miR-1244
- hsa-miR-320d
- hsa-miR-299-3p
- hsa-miR-188-3p
- hsa-miR-219a-5p
- hsa-miR-532-3p
- hsa-miR-7-1-3p
- hsa-miR-3161
- hsa-miR-20b-3p
- hsa-miR-320b
- hsa-miR-3148
- hsa-miR-495-3p
- hsa-miR-4429
- hsa-miR-514b-3p
- hsa-miR-3129-5p
- hsa-miR-635
